Gene list: Polarisome
Species: Homo sapiens
Database: Enrichr library Jensen COMPARTMENTS
Set type: proteins located in a subcellular compartment
Resource: http://compartments.jensenlab.org/

Genes (32):
CLPP, EXOC3, EXOC6, DYRK1A, GRIK4, ACVR1, NMUR2, EXOC7, ARHGAP1, SIRT3, PAPSS1, SIRT2, EXOC1, CDC42, RAB40AL, LIN9, TCP1, MOB2, TLX1NB, SIRT1, SNAP25, MAP3K4, SIRT6, CLIP1, FMN1,
ESPL1, SFTPA2, SIRT7, HASPIN, IMMT, KLHL2, SIRT5
